# parallel actin filament bundle assembly

Organism: Macaca mulatta
Source: Gene Ontology annotations
Aspect: biological process
Evidence codes: IEA electronic annotation

Assembly of actin filament bundles in which the filaments are tightly packed (approximately 10-20 nm apart) and oriented with the same polarity.

Genes annotated directly (2):
- AIF1 (allograft inflammatory factor 1): involved in, IEA
- FSCN1 (fascin actin-bundling protein 1): involved in, IEA

Further genes annotated to more specific terms (6):
ESPN FMN1 FMN2 SPIRE1 SPIRE2 WASL

Identifier: GO:0030046
Parent terms: is a actin filament bundle assembly
Child terms with annotated genes: microvillar actin bundle assembly (1); formin-nucleated actin cable assembly (5)
